TG(20:0/20:1(11Z)/20:4(8Z,11Z,14Z,17Z))
Homo sapiens, Harmonizome dataset HMDB Metabolites of Enzymes

Link: http://www.hmdb.ca/metabolites/HMDB45784
Set type: metabolite
Association: protein-metabolite associations by manual literature curation
Measurement: association by literature curation

Genes (34):
MOGAT3 APOA1 PNPLA3 MTTP PNPLA4 LIPE DGAT2 PNLIP CPT1B LPL APOB APOE CD36 CETP LIPF MOGAT1 LIPA PNLIPRP2 APOA5 CEL LIPG MGLL PLB1 CES1 APOA4
MOGAT2 SLC27A1 LIPC CPT1A PNLIPRP1 DGAT1 P4HB APOC3 CPT2
